# Decreased Hematocrit MP:0000208

Organism: Mus musculus
Source: Enrichr library MGI Mammalian Phenotype Level 4 2024
Set type: genes associated with a phenotype
Resource: http://www.informatics.jax.org/

Genes (266):
Dcc, Abcg5, Abcg8, Ace, Actr8, Add2, Adgrf5, Ahsp, Anapc7, Ank1, Apc, Apoe, Aprt, Arid3a, Atf4, Atp11c, Atp4a, Atp8b1, B4galt1, Baiap2l2, Bcorl1, Bnip3l, Btf3, C9orf72, Capza1,
Cby1, Ccbe1, Cd47, Cd59a, Cdk12, Cebpa, Chd7, Ciapin1, Cibar1, Clec1b, Clptm1, CNTNAP5, Cog6, Col4a1, Col4a2, Col4a5, Csnk1g3, Ctsa, Ctsd, Cuedc1, Cyp1a1, Cys1, Dbnl, Dctn5, Deup1,
Dhx15, Dhx40, Dmgdh, Dmtn, Dnm2, Dpy19l3, Duoxa2, Dusp16, E2f4, Ehf, Eipr1, Elk4, Emcn, Enam, Enox1, Epb41, Epb42, Epor, Ercc2, Ercc5, Esd, Exoc6, Ezh1, Trf, F9,
Fbln1, Fbxo10, Fbxo11, Fbxo7, Fech, Fgfrl1, Fgg, Fli1, Foxp3, Frzb, Gata1, Gba1, Ggct, Gigyf2, Gmds, Gna11, Golga5, Gpi1, Gpr22, Gsdma, GULOP, Hagh, Hbb, Hcfc1, Hk1,
Hmox1, Hprt1, Hsd17b1, Ikzf1, Il1a, Il2, Il2ra, Inf2, Inhba, Ireb2, Irgm1, Itgb3, Kcnb2, Kcne2, Kctd1, Kit, Kitl, Klf1, Klhl18, Kmt2e, Knstrn, Krt17, Lama4, Ldha, Lgmn,
Lhx2, Lig1, Lrfn2, Lsm14a, Lyn, Macroh2a1, Mcm3, Mettl16, Mir144, MIR146A, Mir451a, Mocos, Morc3, Mpl, Mrpl58, Mrps18c, Msn, Mtus1, Muc13, Muc2, Myb, Myh8, Myl12a, Mysm1, Naaa,
Nckap1l, Ncor1, Ndufv1, Nfat5, Nfe2l1, Nfe2l2, Nherf2, Nmnat3, Nppa, Nsun5, Ntn4, Ogdh, Osm, Osmr, Ovol1, Pacsin2, Paip1, Pbx1, Pcdhb15, Pdgfb, Pfkm, Pgm3, Pik3c2a, Pklr, Pknox1,
Ppat, Ppp1r15b, Prdx1, Prdx2, Prkaa1, Prkab1, Prkag1, Pkd1, Prkg1, Prom2, Ptch2, Ptgs2, Ptpn2, Rab3gap2, Rasa3, Rbm38, REN, Rhbdl2, Rida, Rnf168, Rpa1, Rreb1, Rrm2b, Runx1, Septin14,
Sp5, Sgpl1, Spp1, Sgta, Sik3, Skida1, Slc11a2, Slc20a1, Gda, Slc28a1, Slc29a3, Slc4a1, Slc4a4, Smap1, Smc5, Smg6, Snai2, Snrnp40, Snx27, Socs1, Sod2, Spi1, Spta1, Sptb, Add1,
Steap3, Stxbp1, Syn3, Synpo2, Tal1, Tenm1, Tent5c, Tfrc, Tg, Tgm2, Thap11, THUMPD3-AS1, Tiparp, Tmcc2, Tmem248, Tmem256, Tmem97, Tmprss6, Tnip1, Tns2, Topors, Lcp1, Tpi1, Tpo, Trank1,
Trip13, Trp53, Tspan33, Tspo2, Txnl1, Tyw1, Wdr24, Wdr59, Xpo7, Zc3h11a, Zc3h12a, Zfhx4, Zfp28, Zfp36l2, Zfp689, ZNF234
